Organism: Mus musculus
Source: miEAA, GO Annotations indirect mature

microRNAs (176):
mmu-miR-182-5p, mmu-miR-669a-3-3p, mmu-miR-690, mmu-miR-297c-5p, mmu-miR-343, mmu-miR-34a-5p, mmu-miR-3473d, mmu-miR-466n-5p, mmu-miR-495-3p, mmu-miR-210-3p, mmu-miR-1912-3p, mmu-miR-466a-5p, mmu-miR-433-5p, mmu-miR-425-5p, mmu-miR-706, mmu-miR-130a-3p, mmu-miR-541-5p, mmu-miR-434-5p, mmu-miR-216b-5p, mmu-miR-466m-5p, mmu-miR-3971, mmu-miR-466f, mmu-miR-30a-5p, mmu-miR-694, mmu-miR-466j,
mmu-miR-23b-3p, mmu-miR-1897-5p, mmu-miR-223-3p, mmu-miR-509-5p, mmu-miR-539-5p, mmu-miR-292a-3p, mmu-miR-106b-5p, mmu-miR-26a-5p, mmu-miR-376b-3p, mmu-miR-362-5p, mmu-miR-486a-5p, mmu-miR-130b-3p, mmu-miR-325-3p, mmu-miR-3072-3p, mmu-miR-20b-5p, mmu-miR-339-5p, mmu-miR-292a-5p, mmu-miR-30b-5p, mmu-miR-692, mmu-miR-717, mmu-miR-200c-3p, mmu-miR-297b-5p, mmu-miR-3473c, mmu-miR-466e-5p, mmu-miR-30e-5p,
mmu-miR-27b-3p, mmu-miR-103-3p, mmu-miR-543-3p, mmu-miR-327, mmu-miR-344d-3p, mmu-miR-181b-5p, mmu-miR-3065-5p, mmu-miR-499-5p, mmu-miR-3082-5p, mmu-miR-208a-3p, mmu-miR-297a-5p, mmu-miR-3970, mmu-miR-329-3p, mmu-miR-433-3p, mmu-miR-181a-5p, mmu-miR-219a-5p, mmu-miR-467b-5p, mmu-miR-24-3p, mmu-miR-1952, mmu-miR-335-3p, mmu-miR-804, mmu-miR-302b-3p, mmu-miR-669m-5p, mmu-miR-20a-5p, mmu-miR-467d-5p,
mmu-miR-126a-5p, mmu-miR-222-3p, mmu-miR-669o-3p, mmu-miR-93-5p, mmu-miR-374b-5p, mmu-miR-302a-3p, mmu-miR-431-5p, mmu-miR-15a-5p, mmu-miR-320-3p, mmu-miR-698-3p, mmu-miR-29b-2-5p, mmu-miR-497a-5p, mmu-miR-136-5p, mmu-miR-200b-3p, mmu-miR-501-5p, mmu-miR-1895, mmu-miR-544-5p, mmu-miR-5135, mmu-miR-686, mmu-miR-124-3p, mmu-let-7b-5p, mmu-miR-155-5p, mmu-miR-1894-5p, mmu-miR-149-5p, mmu-miR-467a-5p,
mmu-miR-30c-5p, mmu-miR-216a-5p, mmu-miR-410-3p, mmu-miR-30d-5p, mmu-miR-129-5p, mmu-miR-141-3p, mmu-miR-294-3p, mmu-miR-384-5p, mmu-miR-381-3p, mmu-miR-3089-5p, mmu-miR-208b-3p, mmu-miR-206-3p, mmu-miR-29b-3p, mmu-miR-128-3p, mmu-miR-301b-3p, mmu-miR-291b-3p, mmu-miR-302d-3p, mmu-miR-3086-3p, mmu-miR-466l-5p, mmu-miR-1187, mmu-miR-467c-5p, mmu-miR-759, mmu-miR-665-3p, mmu-miR-721, mmu-miR-106a-5p,
mmu-miR-669f-3p, mmu-miR-466h-5p, mmu-miR-194-5p, mmu-miR-590-3p, mmu-miR-466p-5p, mmu-miR-5101, mmu-miR-539-3p, mmu-miR-362-3p, mmu-miR-540-3p, mmu-miR-1192, mmu-miR-290a-3p, mmu-miR-741-3p, mmu-miR-190a-5p, mmu-miR-10b-5p, mmu-miR-137-3p, mmu-miR-758-3p, mmu-miR-29a-3p, mmu-miR-19b-3p, mmu-miR-344e-3p, mmu-miR-669a-3p, mmu-miR-34b-5p, mmu-miR-127-3p, mmu-miR-1199-5p, mmu-miR-7b-5p, mmu-miR-1a-3p,
mmu-miR-466d-5p, mmu-miR-148a-3p, mmu-miR-9-5p, mmu-miR-466i-3p, mmu-miR-133a-3p, mmu-miR-1929-5p, mmu-miR-434-3p, mmu-miR-203-3p, mmu-miR-674-5p, mmu-miR-3097-3p, mmu-miR-1928, mmu-miR-340-5p, mmu-miR-10a-5p, mmu-miR-200a-3p, mmu-miR-291a-3p, mmu-miR-31-5p, mmu-miR-466i-5p, mmu-miR-17-5p, mmu-miR-132-3p, mmu-miR-324-3p, mmu-miR-290a-5p, mmu-miR-1195, mmu-miR-221-3p, mmu-miR-295-3p, mmu-miR-466k,
mmu-miR-16-5p

microRNA set: skeletal muscle tissue development (GO:0007519)
